# determination of dorsal identity (GO:0048263)

Organism: Homo sapiens
Source: miEAA, GO Annotations indirect mature

microRNAs (109):
- hsa-miR-6129
- hsa-miR-4716-3p
- hsa-miR-4633-3p
- hsa-miR-526b-3p
- hsa-miR-920
- hsa-miR-3689b-3p
- hsa-miR-6127
- hsa-miR-450a-2-3p
- hsa-miR-6770-5p
- hsa-miR-4768-3p
- hsa-miR-3612
- hsa-miR-1321
- hsa-miR-3944-5p
- hsa-miR-4516
- hsa-miR-370-5p
- hsa-miR-106a-5p
- hsa-miR-519b-3p
- hsa-miR-6891-5p
- hsa-miR-4433a-3p
- hsa-miR-6760-5p
- hsa-miR-6893-5p
- hsa-miR-6726-5p
- hsa-miR-4434
- hsa-miR-519c-3p
- hsa-miR-3154
- hsa-miR-4739
- hsa-let-7a-3p
- hsa-miR-1343-5p
- hsa-miR-7515
- hsa-miR-98-3p
- hsa-miR-30b-3p
- hsa-miR-511-3p
- hsa-miR-1249-5p
- hsa-miR-1827
- hsa-miR-20b-5p
- hsa-miR-6740-5p
- hsa-miR-124-3p
- hsa-miR-6763-5p
- hsa-miR-6780a-5p
- hsa-miR-27a-5p
- hsa-miR-519a-3p
- hsa-miR-4728-5p
- hsa-miR-6883-5p
- hsa-miR-4514
- hsa-miR-4510
- hsa-miR-939-5p
- hsa-miR-1301-3p
- hsa-miR-6511a-5p
- hsa-miR-4692
- hsa-miR-940
- hsa-miR-5703
- hsa-miR-6810-5p
- hsa-miR-4270
- hsa-miR-4441
- hsa-miR-106b-5p
- hsa-miR-650
- hsa-miR-6779-5p
- hsa-miR-6797-5p
- hsa-miR-3192-5p
- hsa-miR-4660
- hsa-miR-6130
- hsa-miR-7106-5p
- hsa-miR-149-3p
- hsa-miR-4666a-3p
- hsa-miR-4756-5p
- hsa-miR-766-5p
- hsa-miR-2110
- hsa-miR-1207-3p
- hsa-miR-6754-5p
- hsa-miR-519d-3p
- hsa-miR-3175
- hsa-miR-300
- hsa-miR-1910-3p
- hsa-miR-4778-3p
- hsa-let-7b-3p
- hsa-miR-6857-5p
- hsa-miR-3689a-3p
- hsa-miR-4659a-3p
- hsa-miR-3150a-3p
- hsa-miR-603
- hsa-miR-6794-5p
- hsa-miR-6133
- hsa-miR-203a-3p
- hsa-miR-6825-5p
- hsa-miR-20a-5p
- hsa-miR-6808-5p
- hsa-miR-6878-5p
- hsa-miR-6500-5p
- hsa-miR-6785-5p
- hsa-miR-5591-5p
- hsa-miR-381-3p
- hsa-miR-4300
- hsa-miR-1273h-5p
- hsa-miR-765
- hsa-miR-1-3p
- hsa-miR-100-3p
- hsa-miR-4695-5p
- hsa-miR-4779
- hsa-miR-3689c
- hsa-miR-7-5p
- hsa-miR-17-5p
- hsa-miR-4659b-3p
- hsa-miR-4266
- hsa-miR-6799-5p
- hsa-miR-1193
- hsa-let-7f-1-3p
- hsa-miR-5047
- hsa-miR-8485
- hsa-miR-93-5p
